Phenotype: normal glucose consumption
Species: Schizosaccharomyces pombe
Database: PomBase single-locus phenotype annotations
Description: A cellular process phenotype observed in the vegetative growth phase of the life cycle in which the amount of glucose consumed by cells in a given time is normal (i.e. indistinguishable from wild type).
Identifier: FYPO:0004165
Synonyms: normal glucose consumption during vegetative growth
Parent terms: is a normal phenotype; is a cellular metabolism phenotype during vegetative growth

Genes whose perturbation gives this phenotype (3):
- git3 (G-protein-coupled receptor Git3): git3delta (deletion, Substance quantification) PMID:19266076
- cwh43 (glycosylceramide biosynthesis protein): cwh43-G753R (amino_acid_mutation, Not assayed or wild type, Other) PMID:30072439
- gpa2 (heterotrimeric G protein alpha-2 subunit Gpa2): gpa2-R176H (amino_acid_mutation, Not assayed or wild type, Substance quantification) PMID:19266076
